DNM1 (Saccharomyces cerevisiae): relations recorded in curated interaction databases

DNM1 interacts with ACO1 (IntAct) [PMID 16429126]; CCR4 (BioGRID) [PMID 29158339]; CCT6 (IntAct) [PMID 16429126]; CCT8 (IntAct) [PMID 16429126]; DCP2 (IntAct/BioGRID) [PMID 10900456]; FIS1 (BioGRID) [PMID 16247028, 17884824, 23810512]; GCN1 (IntAct) [PMID 16429126]; MRPL50 (IntAct) [PMID 16554755]; NAB2 (BioGRID) [PMID 19840948]; NPR1 (IntAct) [PMID 16429126]; OLA1 (IntAct) [PMID 16429126]; PAB1 (IntAct) [PMID 16429126]; PPT1 (IntAct) [PMID 16554755]; RPN1 (IntAct) [PMID 16429126]; RTN2 (IntAct) [PMID 28183979]; SSA1 (IntAct) [PMID 19536198]; SSA2 (IntAct) [PMID 16429126, 19536198]; TRP2 (IntAct) [PMID 16429126]; TRP3 (IntAct) [PMID 16429126]; UTP20 (IntAct) [PMID 16554755].